DNA-directed RNA polymerase activity
Drosophila melanogaster, Gene Ontology annotations

Catalysis of the reaction: nucleoside triphosphate + RNA(n) = diphosphate + RNA(n+1). Utilizes a DNA template, i.e. the catalysis of DNA-template-directed extension of the 3'-end of an RNA strand by one nucleotide at a time. Can initiate a chain 'de novo'.

Identifier: GO:0003899
Parent terms: is a 5'-3' RNA polymerase activity
Aspect: molecular function
Evidence codes: IBA biological aspect of ancestor; IDA direct assay; IEA electronic annotation; ISS sequence or structural similarity; NAS non-traceable author statement

Genes annotated directly (11):
- Polr2J (RNA polymerase II subunit J): contributes to, IBA; ISS PMID:10908585 | enables, IEA
- Polr2A (RNA polymerase II subunit A): contributes to, ISS PMID:10908585 | enables, IDA PMID:3131761; IDA PMID:7498740; IEA
- Polr2K (RNA polymerase II, I and III subunit K): contributes to, ISS; IBA; ISS PMID:10908585 | enables, IEA
- Polr2I (RNA polymerase II subunit I): contributes to, IBA | enables, IEA
- Polr2F (RNA polymerase II, I and III subunit F): contributes to, ISS; IBA; ISS PMID:10908585 | enables, IEA
- PolrMT (RNA polymerase mitochondrial): enables, IDA PMID:35449456; IEA; IBA
- Polr2H (RNA polymerase II, I and III subunit H): contributes to, ISS; IBA; ISS PMID:10908585 | enables, IEA
- Prim1 (DNA primase subunit 1): enables, IDA PMID:7929411; IEA; IBA
- Polr2C (RNA polymerase II subunit C): contributes to, IBA; ISS PMID:10908585 | enables, IEA
- Polr2B (RNA polymerase II subunit B): contributes to, IBA; ISS PMID:10908585 | enables, NAS PMID:3116266; IEA
- Polr2L (RNA polymerase II, I and III subunit L): contributes to, ISS; IBA; ISS PMID:10908585 | enables, IEA

Genes annotated directly: contributes to, ISS; IBA | enables, IEA (9):
Polr1C, Polr2E, Polr1A, Polr3B, Polr1B, Polr1D, Polr1H, Polr3A, Polr3K

Complexes and other annotated entities (3):
- DNA-directed RNA polymerase I complex: enables, NAS PMID:33274328
- DNA-directed RNA polymerase III complex: enables, NAS PMID:33274328
- DNA polymerase alpha:primase complex: enables, IDA PMID:2128488
